AP1 (AT1G69120)
Arabidopsis thaliana, AGRIS AtRegNet

Confirmed direct targets (1):
- LFY (floral meristem identity control protein LEAFY (LFY))

Confirmed direct targets, activated, PMID 9521909 (1):
AP3

Confirmed direct targets, repressed (3):
FT SPL9 TFL1

Confirmed direct targets, repressed, PMID 14716314 (1):
- AGL24 (AGAMOUS-like 24)
